Organism: Sus scrofa
Source: Gene Ontology annotations
Aspect: biological process
Evidence codes: IEA electronic annotation

Genes annotated directly (1):
- APOH (apolipoprotein H): involved in, IEA

Further genes annotated to more specific terms (11):
APOA4, SLC27A1, SREBF1, NR1H3, APOA5, CTDNEP1, ABHD5, SCARB1, PNPLA2, CNEP1R1, KAT5

GO term: positive regulation of triglyceride metabolic process
Any process that increases the frequency, rate or extent of the chemical reactions and pathways involving triglyceride, any triester of glycerol.
Identifier: GO:0090208
Parent terms: is a positive regulation of lipid metabolic process; is a regulation of triglyceride metabolic process
Regulates: positively regulates triglyceride metabolic process
Child terms with annotated genes: positive regulation of triglyceride biosynthetic process (7); positive regulation of triglyceride catabolic process (4)
